# oxidized DNA binding

Organism: Homo sapiens
Source: Harmonizome dataset GO Molecular Function Annotations 2025
Set type: molecular function
Association: gene-molecular function associations from curated gene annotations
Measurement: association by literature curation

Interacting selectively and non-covalently with oxidized residues in DNA. (Gene Ontology, GO_0032356)

Genes (8):
MUTYH, RECQL4, MSH3, MSH2, XRCC1, OGG1, MSH6, RPS3

Link: http://amigo.geneontology.org/amigo/term/GO:0032356
